Organism: Rattus norvegicus
Source: Reactome, Enrichment Map gene sets
Note: members projected from human orthologs

Genes (4):
Calm3, Camk4, Camkk1, Camkk2

Pathway: CREB1 phosphorylation through the activation of CaMKII CaMKK CaMKIV cascasde
Identifier: R-RNO-442729.1
